# slc10a1

Organism: Homo sapiens
Source: Harmonizome dataset GeneRIF Biological Term Annotations
Set type: biological term
Association: gene-biological term associations from literature-supported statements describing functions of genes
Measurement: association by literature curation

solute carrier family 10 (sodium/bile acid cotransporter), member 1. The protein encoded by this gene belongs to the sodium/bile acid cotransporter family, which are integral membrane glycoproteins that participate in the enterohepatic circulation of bile acids. Two homologous transporters are involved in the reabsorption of bile acids; the ileal sodium/bile acid cotransporter with an apical cell localization that absorbs bile acids from the intestinal lumen, bile duct and kidney, and the liver-specific sodium/bile acid cotransporter, represented by this protein, that is found in the basolateral membranes of hepatocytes. Bile acids are the catabolic product of cholesterol metabolism, hence this protein is important for cholesterol homeostasis. [provided by RefSeq, Oct 2011] (NCBI Entrez Gene Database, 6554)

Genes (4):
CYP2C9, SLC10A1, SLC10A4, SLCO1B1
